Organism: Homo sapiens
Source: Enrichr library DisGeNET
Set type: genes associated with a disease
Resource: https://www.disgenet.org

Genes (46):
ABCG1, ALDH6A1, APBA2, ARPIN, ARPIN-AP3S2, BBOF1, BNC2, CENPBD1P, CHMP1A, CHMP4B, DBNDD1, DRC4, EDEM2, ELMOD1, EPB41L1, EXOC2, FANCA, GRM5, HCG27, HERC2, HHLA1, IRF4, KIAA1217, LCE5A, LIN52,
LINC01494, LURAP1L-AS1, MC1R, NCOA6, OCA2, OR2M2, OR2M7, PADI3, PHF20, PROCR, PRRX2, RALY, SLC45A2, SPATA33, TPCN2, TRPC4AP, TYR, TYRP1, URAHP, WNT10A, ZNF276

Gene list: Smell Perception
